Relations of Homo sapiens ASIC5 in curated interaction databases, through Pathway Commons

ASIC5 interacts with BLVRA (BioGRID) [PMID 33961781]; CSGALNACT2 (BioGRID) [PMID 33961781]; FBXO2 (BioGRID) [PMID 33961781]; SHCBP1 (BioGRID) [PMID 33961781]; TUBB7P (BioGRID) [PMID 33961781]; USP33 (BioGRID) [PMID 33961781]; VPS13B (BioGRID) [PMID 33961781].